# lipopolysaccharide receptor complex

Organism: Homo sapiens
Source: miEAA, miRPathDB GO Cellular component mature

microRNAs (1):
- hsa-miR-1-3p
